Organism: Arabidopsis thaliana
Source: Gene Ontology annotations
Aspect: molecular function
Evidence codes: IDA direct assay

Genes annotated directly (1):
- AT2G32040 (Major facilitator superfamily protein): enables, IDA PMID:16162503

GO term: 5-formyltetrahydrofolate transmembrane transporter activity
Enables the transfer of 5-formyltetrahydrofolate, the formylated derivative of tetrahydrofolate, from one side of a membrane to the other.
Identifier: GO:0015231
Synonyms: 5-formyltetrahydrofolate transporter activity
Parent terms: is a dicarboxylic acid transmembrane transporter activity; is a modified amino acid transmembrane transporter activity
